Disease: stomach disease
Species: Homo sapiens
Database: Rat Genome Database disease ontology annotations
Description: A gastrointestinal system disease that is located in the stomach.
Identifier: DOID:76
Synonyms: gastric disease; gastric diseases; gastropathy; stomach diseases; stomach disorder
Parent terms: is a gastrointestinal system disease
Child terms with annotated genes: autoimmune gastritis (1); Zollinger-Ellison syndrome (3); functional gastric disease (22); gastroparesis (16); hiatus hernia (27); gastric antral vascular ectasia (1); gastric outlet obstruction (26); gastric dilatation (3); gastritis (43); Cronkhite-Canada syndrome (46); peptic ulcer disease (96); Stomach Neoplasms (6769); Achlorhydria (3); Gastric Ischemia (2)
Further genes annotated only to more specific terms: 6866
Evidence codes: EXP inferred from experiment; IAGP association of genotype and phenotype; ISO sequence orthology

Genes annotated directly (6):
- ANXA1 (annexin A1): EXP from CTD PMID:15472012
- CALCA (calcitonin related polypeptide alpha): ISO PMID:19900492
- GCG (glucagon): EXP from CTD PMID:17891687
- HLA-DQB1 (major histocompatibility complex, class II, DQ beta 1): susceptibility, IAGP PMID:20405713
- MUC5AC (mucin 5AC, oligomeric mucus/gel-forming): treatment, ISO PMID:23200466
- PTEN (phosphatase and tensin homolog): ISO PMID:14525948
